Organism: Homo sapiens
Source: Human Phenotype Ontology gene annotations

Genes in whose patients this phenotype was looked for and not seen (1):
- ITPR3 (inositol 1,4,5-trisphosphate receptor type 3): immunodeficiency 133 (OMIM:621254, 0/1)

Further genes annotated to more specific terms (2):
IKZF2, IRF1

Phenotype: Abnormal central memory CD8+ T cell proportion
An abnormal proportion of central memory CD8-positive memory T cells compared to the total number of T cells in the blood. These cells have the phenotype CCR7-positive, CD127-positive, CD45RA-negative, CD45RO-positive, and CD25-negative.
Identifier: HP:0410384
Synonyms: Abnormal proportion of central memory CD8-positive T cells
Parent terms: is a Abnormal memory CD8+ T cell proportion
Child terms with annotated genes: Decreased central memory CD8+ T cell proportion (1); Increased central memory CD8+ T cell proportion (1)
